Persistent Mullerian duct syndrome
Homo sapiens, DisGeNET, all sources

UMLS: C1849930
Class: Anatomical Abnormality

Score 0.3 or more (2):
- AMHR2 (anti-Mullerian hormone receptor type 2)
- AMH (anti-Mullerian hormone)

Score 0.1 to 0.3 (1):
MIR4321

Score below 0.1, mostly text-mined (6):
- SHANK3 (SH3 and multiple ankyrin repeat domains 3)
- CLK2 (CDC like kinase 2)
- CLK1 (CDC like kinase 1)
- NR5A1 (nuclear receptor subfamily 5 group A member 1)
- IGF1 (insulin like growth factor 1)
- QRSL1 (glutaminyl-tRNA amidotransferase subunit QRSL1)
